female reproductive organ cancer
Homo sapiens, DISEASES (Jensen lab), knowledge channel; confidence from 1 to 5

A reproductive organ cancer that is manifested in the female genitals. This includes organs such as the ovaries, fallopian tubes, uterus, cervix, vagina and vulva.

Identifier: DOID:120
Synonyms: female reproductive cancer; malignant gynecologic tumor; malignant neoplasm of female genital organ
Parent terms: is a reproductive organ cancer; is a Female Genital Neoplasms
Child terms with annotated genes: ovarian cancer (19)

Genes annotated directly: confidence 5, MedlinePlus (19):
- STK11 (serine/threonine kinase 11)
- BRCA2 (BRCA2 DNA repair associated)
- OPCML (opioid binding protein/cell adhesion molecule like)
- BRCA1 (BRCA1 DNA repair associated)
- TP53 (tumor protein p53)
- PRKN (parkin RBR E3 ubiquitin protein ligase)
- BRIP1 (BRCA1 interacting DNA helicase 1)
- PIK3CA (phosphatidylinositol-4,5-bisphosphate 3-kinase catalytic subunit alpha)
- CHEK2 (checkpoint kinase 2)
- BARD1 (BRCA1 associated RING domain 1)
- PALB2 (partner and localizer of BRCA2)
- NBN (nibrin)
- CDH1 (cadherin 1)
- CTNNB1 (catenin beta 1)
- RAD51C (RAD51 paralog C)
- RAD51D (RAD51 paralog D)
- AKT1 (AKT serine/threonine kinase 1)
- MRE11 (MRE11 double strand break repair nuclease)
- RAD50 (RAD50 double strand break repair protein)
